Organism: Homo sapiens
Source: miEAA, GO Annotations indirect mature

microRNAs (42):
hsa-miR-548ah-3p, hsa-miR-30c-5p, hsa-miR-181a-5p, hsa-miR-548x-3p, hsa-miR-6832-3p, hsa-miR-5582-3p, hsa-miR-128-3p, hsa-miR-506-3p, hsa-miR-670-3p, hsa-miR-203a-3p, hsa-miR-200a-3p, hsa-miR-1-3p, hsa-miR-6749-3p, hsa-miR-4691-5p, hsa-miR-148b-3p, hsa-miR-4685-3p, hsa-miR-218-5p, hsa-miR-548aq-3p, hsa-miR-548aj-3p, hsa-miR-124-3p, hsa-miR-96-5p, hsa-miR-548j-3p, hsa-miR-552-5p, hsa-miR-211-5p, hsa-miR-548ae-3p,
hsa-miR-497-3p, hsa-miR-6792-3p, hsa-miR-302c-5p, hsa-miR-182-5p, hsa-miR-183-5p, hsa-miR-5701, hsa-miR-138-5p, hsa-miR-548c-3p, hsa-miR-141-3p, hsa-miR-489-3p, hsa-miR-204-5p, hsa-miR-9-5p, hsa-miR-630, hsa-miR-4287, hsa-miR-545-3p, hsa-miR-1238-3p, hsa-miR-548am-3p

microRNA set: epithelium development (GO:0060429)
